more
Homo sapiens, Harmonizome dataset GeneRIF Biological Term Annotations

Set type: biological term
Association: gene-biological term associations from literature-supported statements describing functions of genes
Measurement: association by literature curation

Genes (2296):
A2M, ABCA1, ABCA3, ABCA4, ABCB1, ABCB4, ABCC1, ABCC2, ABCC4, ABCC8, ABCD2, ABCG1, ABCG2, ABL1, ACACB, ACAT1, ACD, ACE, ACE2, ACHE, ACKR1, ACKR2, ACKR3, ACOT8, ACOX1,
ACP1, ACP5, ACSL3, ACSL5, ACTA2, ACTB, ACTG1, ACTN3, ACTN4, ACTR2, ACTR3, ACVR2A, ACVRL1, ADA, ADAM12, ADAM33, ADAMTS13, ADAMTS5, ADAMTSL3, ADAR, ADCY1, ADCY5, ADD1, ADGRA3, ADH1B,
ADH1C, ADH4, ADIPOQ, ADIPOR1, ADM, ADORA1, ADORA2A, ADORA2B, ADORA3, ADRA1A, ADRA2B, ADRB1, ADRB2, AFP, AGA, AGAP2, AGER, AGO4, AGPAT2, AGR2, AGT, AGTR1, AGTR2, AGXT, AHR,
AHSG, AICDA, AIF1, AIM2, AIP, AIRE, AK1, AK7, AK8, AKAP5, AKR1B1, AKR1B10, AKT1, AKT2, ALAD, ALAS2, ALB, ALCAM, ALDH1A1, ALDH1A2, ALDH1A3, ALDH1B1, ALDH2, ALG11, ALK,
ALKBH3, ALOX12, ALOX15, ALOX15B, ALOX5, ALPP, ALX4, AMACR, AMBP, AMH, AMPD1, AMY1A, ANGPT1, ANGPT2, ANGPTL6, ANK1, ANK3, ANKK1, ANO1, ANOS1, ANPEP, ANTXR1, ANXA1, ANXA2, ANXA5,
APBA1, APBA2, APC, APC2, APCS, APEX1, APLP1, APLP2, APOA1, APOA5, APOB, APOBEC3F, APOBEC3G, APOBEC3H, APOC1, APOC2, APOD, APOE, APOH, APOL1, APP, APPL1, APPL2, APTX, AQP1,
AQP2, AQP4, AQP5, AR, ARF6, ARG1, ARHGAP21, ARHGAP26, ARHGEF2, ARID1A, ARMS2, ARPC3, ARRB2, ARVCF, AS3MT, ASAH1, ASCL1, ASGR1, ASL, ASMT, ASPM, ASPN, ASXL1, ATF2, ATF6,
ATG16L1, ATM, ATN1, ATOH1, ATP13A2, ATP1A1, ATP1A2, ATP1A3, ATP2A3, ATP2C2, ATP4A, ATP7A, ATP7B, ATRX, ATXN1, ATXN2, ATXN3, ATXN7, AURKA, AURKB, AVP, AVPR1A, AVPR2, AXIN1, AZU1,
B2M, BABAM2, BAG1, BAG3, BAK1, BAP1, BAX, BAZ1A, BBS1, BBS2, BCAR3, BCAT1, BCAT2, BCHE, BCKDHA, BCKDHB, BCL11A, BCL11B, BCL2, BCL2A1, BCL2L1, BCL2L11, BCL2L12, BCL6, BCL6B,
BCR, BDKRB1, BDKRB2, BDNF, BECN1, BEST1, BEST2, BEST3, BEST4, BFAR, BFSP2, BGLAP, BID, BIN1, BIRC5, BLM, BMI1, BMP2, BMP4, BMP6, BMP7, BMPR1A, BMPR2, BMX, BPIFA1,
BRAF, BRAP, BRCA1, BRCA2, BRCA3, BRIP1, BRK1, BRMS1, BSCL2, BSG, BST2, BUB1B, C2, C3, C3AR1, C4A, C4B, C5, C5AR1, C7, C9orf72, CA1, CA2, CA3, CA9,
CABYR, CACNA1A, CACNA1C, CACNA1D, CACNA1F, CACNG2, CALB1, CALB2, CALCA, CALCRL, CALHM1, CALM1, CALM2, CALML5, CALR, CAMK2A, CAMK2D, CAMLG, CAMTA1, CAPN10, CAPN2, CAPN3, CASP3, CASP6, CASP8,
CASP9, CAST, CAT, CAV1, CAV2, CAV3, CBS, CBY1, CCL11, CCL13, CCL2, CCL20, CCL21, CCL22, CCL23, CCL26, CCL3, CCL4L1, CCL4L2, CCL5, CCL7, CCN1, CCN2, CCN4, CCNA2,
CCNB1, CCNB2, CCNC, CCND1, CCND2, CCNE1, CCNO, CCNT1, CCR2, CCR3, CCR5, CCR6, CCR7, CCR9, CCT6A, CD14, CD163, CD1D, CD1E, CD2, CD209, CD226, CD24, CD244, CD27,
CD274, CD28, CD34, CD36, CD38, CD4, CD40, CD40LG, CD44, CD46, CD55, CD59, CD63, CD68, CD69, CD7, CD70, CD79A, CD80, CD81, CD82, CD86, CD8A, CD9, CDA,
CDC20, CDC25B, CDC6, CDC73, CDH1, CDH16, CDH23, CDH3, CDH5, CDK1, CDK11A, CDK11B, CDK2, CDK2AP1, CDK4, CDK5, CDK5R1, CDK5RAP3, CDK6, CDK7, CDK9, CDKL5, CDKN1A, CDKN1B, CDKN2A,
CDKN2B, CDX2, CEACAM1, CEACAM5, CEACAM6, CEBPA, CEBPE, CELA2A, CEMIP, CENPA, CEP63, CES1, CETP, CFB, CFH, CFHR5, CFL1, CFP, CFTR, CGA, CGB3, CHCHD4, CHD6, CHD7, CHEK1,
CHEK2, CHFR, CHGA, CHI3L1, CHIT1, CHKA, CHKB, CHRM2, CHRM3, CHRNA1, CHRNA4, CHRNA5, CHRNB2, CHRNE, CHRNG, CHST6, CHUK, CIC, CIITA, CKM, CKMT1A, CKMT2, CKS1B, CLCN1, CLDN10,
CLDN18, CLDN2, CLDN3, CLDN5, CLDN7, CLN5, CLN8, CLPP, CLPTM1L, CLU, CMA1, CNGB1, CNGB3, CNN1, CNR1, CNR2, CNTNAP5, COL1A1, COL1A2, COL2A1, COL3A1, COL4A3, COL4A5, COL5A1, COL7A1,
COL9A2, COL9A3, COMP, COMT, COP1, CORO1A, CORO1C, COX10, COX15, COX4I2, CP, CPB2, CPE, CPSF2, CPT1A, CR1, CR2, CRB1, CREBBP, CRH, CRHR1, CRIPTO, CRK, CRLF2, CRP,
CRX, CRYAA, CRYAB, CSE1L, CSF2, CSF3, CSF3R, CSK, CSNK2A1, CSPG4, CSPP1, CST3, CSTB, CTAG1B, CTAG2, CTBP1, CTCFL, CTH, CTLA4, CTNNA1, CTNNB1, CTSC, CTSD, CTSK, CTSL,
CTSS, CUX1, CX3CL1, CX3CR1, CXADR, CXCL1, CXCL10, CXCL11, CXCL12, CXCL13, CXCL8, CXCL9, CXCR1, CXCR3, CXCR4, CXCR6, CYBA, CYP11A1, CYP17A1, CYP19A1, CYP1A1, CYP1A2, CYP1B1, CYP21A2, CYP27B1,
CYP2A6, CYP2B6, CYP2C19, CYP2C8, CYP2C9, CYP2D6, CYP2E1, CYP2J2, CYP3A4, CYP3A5, CYP46A1, CYP4F2, CYP4V2, CYSLTR1, DACT2, DAO, DAOA, DAPK1, DAXX, DBH, DBT, DCLRE1C, DCN, DDIT3, DDRGK1,
DDT, DEFA1, DEFA3, DEFA6, DEFB1, DEFB103B, DEFB4A, DFFB, DGKA, DGKE, DHFR, DIABLO, DICER1, DIO3, DISC1, DKK1, DLC1, DLGAP5, DLK1, DLL1, DLL4, DMC1, DMD, DMP1, DMPK,
DMTN, DNAAF4, DNASE1, DNASE1L3, DNM2, DNMT1, DNMT3A, DOCK4, DOK1, DOK4, DOK7, DPP4, DPP6, DPYD, DPYS, DPYSL5, DRAM1, DRD1, DRD2, DRD3, DRD4, DSG1, DSG3, DSG4, DSPP,
DTNA, DTNBP1, DYNLL1, DYRK1A, E2F1, EBAG9, EDA, EDA2R, EDAR, EDN1, EDNRA, EDNRB, EFEMP1, EFNA4, EGF, EGFL7, EGFR, EGR1, EHD2, EIF2AK2, EIF2AK4, EIF2B1, EIF2B3, EIF2B4, EIF2B5,
EIF4E, EIF4EBP1, EIF4G1, ELANE, ELAVL1, ELK1, ELN, EME1, EME2, EML4, EMP2, EMSY, EMX2, EN2, ENG, ENO2, ENPP1, EPAS1, EPB41, EPB41L2, EPB41L3, EPCAM, EPHA1, EPHA10, EPHA2,
EPHA5, EPHB6, EPHX1, EPHX2, EPM2A, EPO, EPOR, ERBB2, ERBB3, ERBB4, ERCC1, ERCC2, ERCC3, ERCC5, EREG, ERG, ERRFI1, ESR1, ESR2, ESRRB, ETV4, ETV6, EWSR1, EXOSC10, EXT1,
EXT2, EZH2, EZR, F10, F11, F12, F13A1, F2, F2R, F2RL1, F2RL3, F3, F5, F7, F8, F9, FAAH, FABP1, FABP2, FABP4, FABP6, FABP7, FADD, FADS1, FAF1,
FAP, FAS, FASLG, FASN, FBLN5, FBN1, FBXO30, FCER1A, FCER2, FCGR1A, FCGR2A, FCGR2B, FCGR2C, FCGR3A, FCGR3B, FCN2, FCRLA, FDPS, FECH, FERMT3, FGA, FGB, FGF12, FGF2, FGF23,
FGF7, FGFR1, FGFR2, FGFR3, FGG, FHIT, FIS1, FKBP1A, FKBP5, FKTN, FLG, FLG2, FLI1, FLNA, FLNC, FLT1, FLT3, FLT3LG, FLT4, FMOD, FMR1, FN1, FOLH1, FOS, FOSL1,
FOSL2, FOXC1, FOXC2, FOXE1, FOXG1, FOXO1, FOXO3, FOXO4, FOXP1, FOXP2, FOXP3, FPR1, FSCN1, FSHB, FSHR, FST, FTL, FTO, FUBP1, FUBP3, FURIN, FUS, FUT2, FUT3, FXN,
FXR1, FZD6, G6PC2, G6PD, GAA, GABARAP, GABARAPL1, GABRA1, GABRA2, GABRB2, GABRG2, GAD1, GAD2, GAGE1, GALK1, GALNS, GALNT5, GAPDH, GAS6, GAST, GATA1, GATA2, GATA3, GATA4, GATA6,
GBA1, GC, GCG, GCH1, GCK, GCKR, GCSAM, GDF15, GDF3, GDF5, GDF6, GDF9, GEMIN2, GET3, GFAP, GGT2P, GH1, GHR, GHRHR, GHRL, GJA1, GJA5, GJA8, GJB1, GJB2,
GKN1, GLA, GLC1C, GLI1, GLRA1, GLUD1, GMNN, GNA13, GNAQ, GNAS, GNB3, GNL3, GNRH1, GNRH2, GNRHR, GOLM1, GOLPH3, GORASP1, GORASP2, GP1BA, GP6, GPC3, GPER1, GPHN, GPI,
GPNMB, GPR143, GPR33, GPR55, GPR65, GPT, GPX1, GRIK1, GRIK2, GRIK3, GRIN2B, GRM7, GRN, GRP, GRPR, GSK3A, GSK3B, GSR, GSTM1, GSTM2, GSTM3, GSTO1, GSTP1, GSTT1, GUCY2D,
GYS2, GZMA, GZMB, H1-1, H1-2, H1-3, H19, H2AC20, H2AX, H2AZ1, H3-4, H3C15, H4C16, HABP2, HADHA, HAMP, HAT1, HAVCR2, HBA1, HBB, HBEGF, HCAR2, HCAR3, HCN2, HCN4,
HDAC1, HDAC2, HEPACAM, HERC2, HERPUD1, HES1, HESX1, HFE, HGF, HHEX, HIF1A, HIF3A, HINFP, HLA-A, HLA-B, HLA-C, HLA-DMA, HLA-DMB, HLA-DPB1, HLA-DQA1, HLA-DQB1, HLA-DRB1, HLA-DRB4, HLA-E, HLA-F,
HLA-G, HMGA2, HMGB1, HMOX1, HMOX2, HNF1A, HNF4A, HNP1, HNRNPA1, HOTAIR, HOXA9, HOXB13, HOXB9, HOXC9, HOXD13, HOXD3, HP, HPGD, HPSE, HRAS, HSD11B2, HSD17B1, HSD17B10, HSD17B2, HSD3B1,
HSF1, HSP90AA1, HSP90AB1, HSP90B1, HSPA1B, HSPA4, HSPA5, HSPA8, HSPA9, HSPB1, HSPG2, HSPH1, HTR1A, HTR1B, HTR1D, HTR2A, HTR2C, HTR3A, HTR3B, HTRA1, HTT, HUNK, HYAL2, IAPP, ICA1,
ICAM1, ICAM2, ICAM3, ICOS, ID1, ID2, ID3, ID4, IDE, IDH1, IDH2, IDO1, IFI16, IFITM3, IFNAR1, IFNAR2, IFNB1, IFNG, IFNGR1, IFNL1, IFNL2, IFNL3, IGAD1, IGF1, IGF1R,
IGF2, IGF2BP3, IGF2R, IGFBP1, IGFBP3, IGFBP4, IGFBP7, IGH, IGHMBP2, IGKC, IGL, IKBKB, IKBKG, IKZF1, IKZF2, IL10, IL11RA, IL12A, IL12B, IL13, IL15, IL15RA, IL17A, IL17F, IL18,
IL1A, IL1B, IL1R2, IL1RN, IL2, IL21R, IL22, IL23A, IL23R, IL24, IL27, IL2RG, IL3, IL32, IL36RN, IL3RA, IL4, IL4I1, IL4R, IL5, IL5RA, IL6, IL6R, IL7, IL7R,
ILK, IMPDH1, ING1, INHA, INHBA, INHBB, INPP5D, INS, INSIG1, INSIG2, INSL3, INSR, IPO4, IPO7, IQSEC2, IRAK1, IRAK2, IRAK3, IRAK4, IRF1, IRF5, IRF6, IRF7, IRS1, ISG15,
ISG20L2, ITCH, ITGA1, ITGA2, ITGA2B, ITGA3, ITGA4, ITGA5, ITGAL, ITGAM, ITGAV, ITGAX, ITGB1, ITGB2, ITGB3, ITGB4, ITGB5, ITIH3, ITIH4, ITK, ITLN1, ITPR1, JAG1, JAK2, JAK3,
KCNB1, KCNE1, KCNE2, KCNH1, KCNH2, KCNH6, KCNH7, KCNIP1, KCNIP2, KCNIP3, KCNIP4, KCNJ11, KCNJ5, KCNK2, KCNQ1, KDM1A, KDM3A, KDM4B, KDM4C, KDM5C, KDR, KEAP1, KIF11, KIF14, KIR2DL3,
KIR2DS1, KIR2DS4, KIR2DS5, KIR3DL1, KIR3DL2, KIR3DS1, KISS1, KIT, KLF1, KLF10, KLF15, KLF4, KLF6, KLK1, KLK11, KLK14, KLK3, KLK6, KLK7, KLRC1, KLRD1, KLRG1, KLRK1, KMT2A, KMT2C,
KMT2D, KPNA1, KRAS, KRT10, KRT13, KRT14, KRT16, KRT17, KRT18, KRT19, KRT20, KRT5, KRT6B, L1CAM, LALBA, LAMA3, LAMA5, LAMB1, LAMB2, LAMB3, LAMC2, LARGE1, LARGE2, LCAT, LCK,
LCN2, LCT, LDB3, LDHB, LDLR, LEP, LEPQTL1, LEPR, LGALS1, LGALS3, LGALS3BP, LGALS9, LGI1, LGR5, LHB, LHCGR, LIF, LIG4, LILRB2, LIMS1, LIN28B, LIPA, LIPC, LIPE, LIPG,
LMNA, LMNB1, LMO4, LMTK3, LMX1A, LONP1, LOX, LOXL1, LOXL2, LOXL3, LOXL4, LPA, LPCAT3, LPL, LRAT, LRIG1, LRIG3, LRP1, LRP6, LRPPRC, LRRK1, LRRK2, LSAMP, LST1, LTA,
LTB, LTB4R, LTB4R2, LTBP1, LTC4S, LTF, LY96, MACC1, MAD2L1, MADCAM1, MAF, MAG, MAGEA1, MAGEA12, MAGEA2, MAGEA3, MAGEA4, MAGEA5P, MAGEA6, MAGEC2, MAL2, MAOA, MAOB, MAP2, MAP2K1,
MAP2K2, MAP2K4, MAP2K5, MAP3K14, MAPK1, MAPK13, MAPK15, MAPK3, MAPK7, MAPK9, MAPT, MASP2, MATN3, MB, MBD4, MBL2, MBNL1, MBP, MC1R, MC4R, MCL1, MCM2, MCM3, MCM7, MCOLN1,
MDC1, MDK, MDM2, MEAF6, MECP2, MEF2A, MEF2C, MEFV, MELK, MEN1, MET, MGAM, MGAT4A, MGAT4B, MGAT5, MGMT, MGP, MIA, MICA, MIF, MIR122, MIR125A, MIR126, MIR130B, MIR132,
MIR141, MIR146A, MIR150, MIR155, MIR15A, MIR16-1, MIR17, MIR185, MIR187, MIR18A, MIR196A2, MIR200A, MIR20A, MIR21, MIR221, MIR222, MIR24-1, MIR25, MIR27B, MIR30D, MIR337, MIR340, MIR371A, MIR372, MIR373,
MIR499A, MIRLET7A1, MIRLET7G, MITF, MKI67, MKKS, MLC1, MLH1, MLLT11, MME, MMP1, MMP11, MMP12, MMP13, MMP14, MMP15, MMP19, MMP2, MMP24, MMP26, MMP28, MMP3, MMP7, MMP9, MNX1,
MOCS1, MOCS2, MOK, MPL, MPO, MRE11, MS4A1, MSH2, MSH6, MSI1, MSLN, MSMB, MSRA, MST1R, MSTN, MT-CO1, MT-ND1, MT1F, MT2A, MTCH1, MTDH, MTHFD1, MTHFR, MTNR1B, MTOR,
MTR, MTRR, MTTP, MUC1, MUC16, MUC2, MUC4, MUC5AC, MUC5B, MUM1, MUS81, MUSK, MUTYH, MX1, MYB, MYBBP1A, MYBPC3, MYC, MYCN, MYD88, MYH1, MYH10, MYH2, MYH7, MYH9,
MYL3, MYO7A, MYO9B, MYOC, MYOD1, NAIP, NAMPT, NAPSA, NASP, NAT2, NBN, NBR1, NCAM1, NCBP1, NCF1, NCF2, NCOA1, NCOR1, NCR3, NCSTN, NDC80, NDRG1, NDUFS1, NEB, NECTIN1,
NEDD8, NEFH, NEFL, NEFM, NEIL1, NES, NEU3, NEUROD1, NEUROG1, NEWENTRY, NF1, NF2, NFE2L2, NFKB1, NFKB2, NFKBIA, NGB, NGF, NHEJ1, NHERF1, NHLRC1, NIPA1, NKX2-1, NKX3-1, NLRP3,
NLRP7, NME1, NMNAT1, NOD1, NOD2, NOG, NOS1, NOS1AP, NOS2, NOS3, NOTCH1, NOTCH2, NOTCH3, NOTCH4, NOX1, NOX4, NPC1, NPC1L1, NPHP4, NPM1, NPPA, NPPB, NPR1, NPR2, NPRL2,
NPSR1, NPY, NQO1, NR0B2, NR1I2, NR2C2, NR2E3, NR2F1, NR3C1, NR3C2, NR4A2, NR5A1, NRAS, NRBP2, NRG1, NRG3, NRL, NRP1, NRP2, NRXN1, NSD1, NTF3, NTHL1, NTRK1, NTRK2,
NTS, NUBPL, NUCKS1, NUCLEOLIN, NUP98, OAS1, OCA2, ODC1, OGFR, OGG1, OLIG2, OLR1, OPA1, OPRD1, OPRM1, OPTN, ORAI1, ORAI3, ORC4, ORM1, ORM2, OTOF, OVGP1, OXT, OXTR,
P2RX7, P2RY11, P2RY12, PACSIN1, PACSIN2, PAEP, PAF1, PAFAH1B1, PAFAH2, PAGR1, PALB2, PANK2, PAPOLG, PAPPA, PARK7, PARP1, PAWR, PAX3, PAX5, PAX6, PBX1, PCA3, PCDH10, PCDH11Y, PCK1,
PCLO, PCNA, PCSK1, PCSK2, PCSK9, PDCD1, PDCD4, PDCD6IP, PDCD7, PDE2A, PDE4D, PDGFA, PDGFB, PDGFRA, PDGFRB, PDHB, PDIA3, PDK2, PDK4, PDPN, PDX1, PDYN, PEAR1, PEBP1, PECAM1,
PEMT, PER2, PER3, PEX16, PEX5, PF4, PGC, PGF, PGR, PGRMC1, PHB1, PHEX, PHF1, PHF6, PHOX2B, PI3, PIAS1, PICALM, PICK1, PIGA, PIK3CA, PIK3CD, PILRA, PIN1, PINK1,
PITX1, PITX2, PITX3, PIWIL1, PKD1, PKD2, PKM, PKP1, PKP2, PKP3, PLA2G2A, PLA2G4A, PLA2G7, PLA2R1, PLAC1, PLAT, PLAU, PLAUR, PLCB2, PLD2, PLG, PLIN1, PLIN2, PLIN3, PLIN4,
PLK1, PLK3, PLN, PLP1, PLXNA2, PLXNB1, PMF1, PML, PMP22, PMS2, PNKD, PNP, PNPLA3, POLA1, POLE, POLG, POLH, POLK, POLN, POLQ, POLR2G, POLR3A, PON1, PON2, POSTN,
POT1, POU1F1, POU5F1, PPARA, PPARD, PPARG, PPARGC1A, PPBP, PPBPP1, PPIA, PPM1D, PPP1R13B, PPP1R13L, PPP1R1B, PPP1R9B, PPP2CA, PPP2R2A, PPP6C, PRDM1, PRDX1, PRDX2, PRDX3, PRDX5, PRDX6, PREP,
PRF1, PRG4, PRH1, PRIMPOL, PRKAR1A, PRKCA, PRKCB, PRKCD, PRKCH, PRKCQ, PRKCZ, PRKD1, PRKDC, PRKN, PRL, PRLR, PRMT8, PRNP, PROC, PROCR, PROK1, PROK2, PROKR2, PROM1, PROP1,
PROS1, PROX1, PRPH2, PRRT2, PRSS1, PRSS2, PRSS53, PRTN3, PSEN1, PSEN2, PSENEN, PSMA6, PSMC4, PSMD10, PTEN, PTGDR2, PTGDS, PTGER1, PTGER2, PTGES, PTGES3, PTGFRN, PTGIR, PTGIS, PTGS1,
PTGS2, PTH1R, PTHLH, PTK2, PTOV1, PTP4A2, PTPN1, PTPN11, PTPN13, PTPN22, PTPN23, PTPN6, PTPRN, PTRH2, PTS, PTTG1, PTX3, PVALB, PVR, PXN, PYCARD, PYY, RAB27A, RAB7A, RAC1,
RAD50, RAI1, RALA, RALB, RALBP1, RAN, RAP1B, RAP1GAP, RAP2B, RARB, RASSF1, RB1, RB1CC1, RBM14, RBM3, RBMXL2, RBMY1A1, RBP2, RBP4, RCAN1, RCC1, RCOR1, RECQL, REG1A, REL,
RELA, RELB, REST, RET, RETN, RGS1, RGS2, RGS3, RHD, RHEB, RHO, RHOA, RHOC, RHOD, RIC3, RICTOR, RIGI, RIPK2, RIPK3, RLN1, RMRP, RNASEL, RNF19A, RNF216, ROCK1,
ROR1, ROR2, ROS1, RPA1, RPA2, RPE65, RPGR, RPL37, RPS6, RPS6KB1, RRAS2, RREB1, RRM1, RRM2, RRM2B, RS1, RTN4R, RUNX1, RUNX2, RUNX3, RXRA, RYR1, S100A2, S100A4, S100A6,
S100A9, S100B, S1PR1, SAA1, SACS, SALL4, SAT1, SCAP, SCARB1, SCEL, SCG2, SCGB1A1, SCGB2A2, SCN1A, SCN1B, SCN2A, SCN5A, SCN9A, SCNN1A, SCRIB, SCT, SDC1, SDC2, SDC4, SDHAF2,
SDHB, SDHC, SDHD, SEC23B, SEC62, SELE, SELL, SELP, SELPLG, SEMA3A, SEMA3F, SEMA4D, SENP2, SENP6, SERPINA1, SERPINA5, SERPINA6, SERPINA7, SERPINB3, SERPINB4, SERPINB5, SERPINB7, SERPINC1, SERPINE1, SERPINF1,
SERPING1, SERPINI1, SETD1B, SETD7, SF3B1, SFN, SFRP2, SFRP5, SFTPA1, SFTPB, SFTPC, SFTPD, SGCE, SGK1, SGK3, SGMS2, SH2D3A, SH3KBP1, SHANK3, SHBG, SHC1, SHH, SIGMAR1, SIRT1, SIX1,
SIX3, SKIL, SKP2, SLC10A2, SLC11A1, SLC11A2, SLC16A12, SLC16A2, SLC18A2, SLC19A1, SLC22A12, SLC22A16, SLC22A5, SLC23A1, SLC23A2, SLC24A5, SLC25A13, SLC25A4, SLC26A4, SLC27A4, SLC2A1, SLC2A2, SLC2A3, SLC2A4, SLC30A8,
SLC37A4, SLC38A1, SLC39A6, SLC3A2, SLC44A2, SLC45A2, SLC46A1, SLC4A1, SLC4A11, SLC5A8, SLC6A1, SLC6A2, SLC6A3, SLC6A4, SLC6A8, SLC7A5, SLC7A7, SLC7A9, SLC9B2, SLCO1B1, SLCO1C1, SLIT2, SLPI, SMAD2, SMAD4,
SMAD7, SMARCB1, SMG1, SMN1, SMN2, SMO, SMYD3, SNAI1, SNAI2, SNAP23, SNAP25, SNCA, SNCB, SNCG, SNRPD3, SNRPN, SNURF, SOCS1, SOCS3, SOCS4, SOCS5, SOD1, SOD2, SORL1, SOS1,
SOX1, SOX10, SOX11, SOX2, SOX9, SP1, SPA17, SPAG11B, SPARC, SPAST, SPDEF, SPG11, SPHK2, SPI1, SPINK1, SPON2, SPP1, SPPL3, SPRY2, SQSTM1, SRC, SRCAP, SRD5A2, SREBF1, SREBF2,
SRF, SRXN1, SSTR2, SSTR5, ST14, ST2, STAG2, STARD10, STAT1, STAT2, STAT3, STAT4, STAT5A, STAT5B, STAT6, STAU1, STC1, STK11, STK3, STMN1, STOML2, STS, STUB1, STX7, SULT1A1,
SULT2B1, SUMO4, SUOX, SYK, SYMPK, SYN3, SYNJ1, SYP, TAC1, TACR1, TACR2, TACSTD2, TAF2, TAOK1, TAOK2, TAP1, TARDBP, TAS1R1, TAS1R3, TAS2R31, TAS2R38, TAS2R43, TAS2R46, TBP, TBX20,
TBXA2R, TBXT, TCF4, TCF7L2, TCIRG1, TCL1A, TCOF1, TEAD1, TEK, TERF1, TERF2, TERT, TET2, TF, TFAP2A, TFAP2C, TFE3, TFPI2, TFRC, TG, TGFA, TGFB1, TGFB2, TGFBI, TGFBR2,
TGIF1, TH, THAP1, THBD, THBS1, THBS4, THPO, THRB, TIAL1, TIMP1, TIMP2, TIMP3, TIMP4, TIRAP, TJP1, TK1, TK2, TKTL1, TLE1, TLE4, TLN1, TLR1, TLR2, TLR3, TLR4,
TLR7, TLR8, TLR9, TM6SF2, TMC8, TMEM132D, TMEM43, TMLHE, TMPRSS2, TMPRSS6, TNC, TNF, TNFRSF10A, TNFRSF10B, TNFRSF10C, TNFRSF11B, TNFRSF1A, TNFRSF1B, TNFRSF4, TNFRSF6B, TNFRSF8, TNFSF10, TNFSF11, TNFSF12, TNFSF13,
TNFSF13B, TNNI3, TNNT2, TNNT3, TNS2, TOP1, TOP1MT, TOP2A, TOR1A, TOX3, TP53, TP53BP1, TP63, TP73, TPD52, TPD52L1, TPD52L2, TPH1, TPH2, TPI1, TPM1, TPMT, TPT1, TPTE2, TPX2,
TRAF1, TRAF2, TRAF3, TRAF6, TRDMT1, TREM1, TRIM22, TRIM5, TRIM63, TRIT1, TRO, TRPA1, TRPC3, TRPC6, TRPV1, TRPV6, TSC1, TSC2, TSHR, TSLP, TSPO, TSPYL2, TTN, TTR, TUBB3,
TUSC3, TWIST1, TXN, TXNL4B, TYMP, TYMS, TYR, TYRP1, U2AF1, UBE2C, UBE2E1, UBE3A, UBE3C, UBIAD1, UBQLN1, UBQLN2, UCHL1, UCHL5, UCP1, UCP2, UCP3, UFD1, UGT1A1, UGT1A6, UGT1A7,
UMOD, UMPS, UNG, UPF1, UQCC1, UQCRFS1, URM1, UTRN, UTS2R, VAMP4, VAMP7, VAPB, VASP, VAV1, VAV2, VCAM1, VCAN, VCP, VDAC1, VDAC3, VDR, VEGFA, VEGFC, VEGFD, VHL,
VIM, VIP, VKORC1, VRK1, VSNL1, VTCN1, VTN, VWF, WAS, WASF3, WDR11, WDR36, WFDC2, WFS1, WNT1, WNT10A, WNT2, WNT5A, WNT7A, WRN, WT1, WTAP, WWOX, XDH, XIAP,
XPA, XPC, XPNPEP2, XPO1, XPO5, XRCC1, XRCC2, XRCC3, XRCC4, XRCC6, YAP1, YARS1, YBX1, YWHAB, ZAP70, ZBTB16, ZEB1, ZFHX3, ZMPSTE24, ZNF804A, ZRSR2
